Organism: Sus scrofa
Source: Gene Ontology annotations
Aspect: molecular function
Evidence codes: IEA electronic annotation

Genes annotated directly (2):
- PAPSS2 (3'-phosphoadenosine 5'-phosphosulfate synthase 2): enables, IEA
- PAPSS1 (3'-phosphoadenosine 5'-phosphosulfate synthase 1): enables, IEA

GO term: sulfate adenylyltransferase (ATP) activity
Catalysis of the reaction: sulfate + ATP + H+ = adenosine 5'-phosphosulfate + diphosphate.
Identifier: GO:0004781
Synonyms: ATP:sulfate adenylyltransferase activity; sulphate adenylyltransferase (ATP) activity
Parent terms: is a sulfate adenylyltransferase activity
